Organism: Caenorhabditis elegans
Source: WormBase anatomy annotations

Genes expressed here (6):
- dmd-3 (Doublesex- and mab-3-related transcription factor dmd-3): WBPaper00056551
- lep-2 (E3 ubiquitin-protein ligase makorin): WBPaper00049156
- lep-5 (ncRNA): WBPaper00056551
- mtre-1: WBPaper00066158
- noah-1 (uncharacterized protein): WBPaper00066976
- noah-2 (PAN domain protein): WBPaper00066976

Genes expressed here: WBPaper00038232 (5):
cdc-42, inx-12, inx-13, nmy-2, rme-8

Structure: male tail tip cell
syncytial hypodermal cell of the tip of male tail; migrates anteiorly during male tail morphogenesis.
Identifier: WBbt:0008354
Parent terms: is a hypodermal cell; is a syncytium
